Organism: Mus musculus
Source: DIANA-TarBase v9 (part 2 of 3)

Targets supported by HITS-CLIP, continued:
Gm49804, Gm50253, Gm5141, Gm52968, Gm57852, Gm57857, Gm64043, Gm6993, Gmcl1, Gmeb2, Gmip, Gmppa, Gmpr, Gmpr2, Gmps, Gna11, Gna12, Gna13, Gnai2, Gnai3, Gnal, Gnaq, Gnas, Gnb1, Gnb2,
Gnb4, Gnb5, Gne, Gng10, Gng12, Gng2, Gng5, Gng7, Gnl1, Gnl2, Gnl3, Gnl3l, Gnpat, Gnpda1, Gnpda2, Gnpnat1, Gnptab, Gns, Golga1, Golga2, Golga3, Golga4, Golga5, Golga7, Golgb1,
Golm2, Golph3, Golph3l, Golt1b, Gon4l, Gon7, Gopc, Gorab, Gorasp2, Gosr1, Gosr2, Got1, Got2, Gpaa1, Gpalpp1, Gpam, Gpat2, Gpat4, Gpatch1, Gpatch11, Gpatch2, Gpatch2l, Gpatch8, Gpbp1l1, Gpc1,
Gpc3, Gpc4, Gpcpd1, Gpd1l, Gpd2, Gphn, Gphr, Gpkow, Gpld1, Gpm6a, Gpm6b, Gpn1, Gpn2, Gpnmb, Gpr107, Gpr108, Gpr132, Gpr137b, Gpr146, Gpr155, Gpr157, Gpr158, Gpr171, Gpr174, Gpr18,
Gpr183, Gpr21, Gpr27, Gpr3, Gpr68, Gpr85, Gprasp1, Gprasp2, Gprasp3, Gprc5b, Gprc5c, Gprin3, Gpsm1, Gpsm2, Gpsm3, Gpt, Gpt2, Gpx1, Gpx4, Gramd1b, Gramd1c, Gramd2b, Gramd4, Grap2, Grb10,
Grb2, Grcc10, Grem2, Grhpr, Gria1, Gria2, Gria3, Gria4, Grin1, Grin2a, Grin2b, Grina, Gripap1, Grk2, Grk3, Grk5, Grk6, Grm5, Grn, Grpel1, Grsf1, Grwd1, Gsap, Gsdmd, Gse1,
Gsg1l, Gsk3b, Gskip, Gsn, Gspt1, Gsr, Gss, Gsta3, Gstcd, Gstm2, Gstm3, Gstm4, Gstm5, Gstm7, Gsto1, Gstp1, Gstp3, Gstt2, Gstt3, Gstz1, Gtf2a1, Gtf2b, Gtf2e1, Gtf2e2, Gtf2f2,
Gtf2h1, Gtf2h3, Gtf2h4, Gtf2h5, Gtf2i, Gtf3c1, Gtf3c2, Gtf3c3, Gtf3c4, Gtf3c6, Gtpbp1, Gtpbp2, Gtpbp4, Gtse1, Gucd1, Gucy1a1, Gucy1a2, Gucy1b1, Gucy2c, Gucy2e, Guf1, Gulo, Gusb, Gxylt1, Gyg1,
Gypc, Gys1, Gzf1, Gzmb, Gzmc, H13, H1f0, H1f1, H1f2, H1f3, H1f4, H1f5, H2-Aa, H2-Ab1, H2-D1, H2-DMa, H2-Eb1, H2-K1, H2-M3, H2-Q10, H2-Q4, H2-T22, H2-T23, H2-T24, H2ac10,
H2ac11, H2ac15, H2ac20, H2ac22, H2ac4, H2aj, H2ax, H2az2, H2bc11, H2bc18, H2bc27, H2bc7, H3c6, H3c7, H3f3a, H3f3b, H4c11, H4c12, H4c2, H4c4, H4c8, H6pd, Haao, Habp2, Habp4,
Hacd1, Hacd2, Hacd3, Hacd4, Hace1, Hacl2, Hadh, Hadha, Hadhb, Hagh, Hal, Hao1, Hap1, Hapstr1, Hars1, Hars2, Haspin, Hat1, Haus3, Haus4, Haus6, Havcr2, Hbb-bt, Hbegf, Hbp1,
Hbs1l, Hc, Hccs, Hcfc1, Hcfc2, Hcls1, Hdac1, Hdac2, Hdac3, Hdac4, Hdac5, Hdac7, Hdac9, Hdc, Hdgf, Hdhd2, Hdhd3, Hdhd5, Hdlbp, Heatr1, Heatr3, Heatr5a, Heatr5b, Heatr6, Hebp1,
Heca, Hectd1, Hectd2, Hectd4, Hecw1, Hecw2, Heg1, Helb, Hells, Helz, Helz2, Hemk1, Herc1, Herc2, Herc3, Herc4, Herc6, Herpud1, Herpud2, Hes6, Hexa, Hexim1, Hey1, Hfe, Hgd,
Hgf, Hgfac, Hgh1, Hgs, Hgsnat, Hhatl, Hhex, Hhipl1, Hibadh, Hibch, Hic1, Hic2, Hif1a, Hif1an, Hif3a, Higd1a, Higd2a, Hikeshi, Hinfp, Hint1, Hint2, Hint3, Hip1, Hip1r, Hipk1,
Hipk2, Hipk3, Hira, Hirip3, Hivep1, Hivep2, Hivep3, Hjurp, Hjv, Hk1, Hk2, Hk3, Hlcs, Hltf, Hlx, Hmbox1, Hmbs, Hmg20a, Hmg20b, Hmga1, Hmga2, Hmgcl, Hmgcr, Hmgcs1, Hmgcs2,
Hmgxb3, Hmgxb4, Hmmr, Hmox1, Hmox2, Hnf1a, Hnf4a, Hnrnpa0, Hnrnpa2b1, Hnrnpa3, Hnrnpab, Hnrnpc, Hnrnpdl, Hnrnph1, Hnrnph2, Hnrnph3, Hnrnpk, Hnrnpl, Hnrnpll, Hnrnpm, Hnrnpr, Hnrnpu, Hnrnpul1, Hnrnpul2, Homer1,
Homer2, Hook1, Hp1bp3, Hpd, Hpdl, Hpf1, Hpgds, Hpn, Hprt1, Hps1, Hps3, Hps4, Hps5, Hps6, Hpse, Hpx, Hrct1, Hrg, Hrh2, Hrob, Hs1bp3, Hs3st3b1, Hs6st1, Hsbp1, Hsd17b11,
Hsd17b12, Hsd17b13, Hsd17b4, Hsd17b7, Hsd3b7, Hsdl1, Hsdl2, Hsf1, Hsf2, Hsf2bp, Hsp90ab1, Hsp90b1, Hspa13, Hspa14, Hspa4l, Hspa5, Hspa8, Hspa9, Hspb1, Hspb7, Hspb8, Hspbap1, Hspd1, Hspe1, Hspg2,
Hsph1, Htatip2, Htra2, Htt, Hus1, Huwe1, Hyal2, Hycc1, Hycc2, Hyls1, Hyou1, Hypk, I830077J02Rik, Iah1, Iars1, Iars2, Iba57, Ibtk, Ica1, Icam1, Icam2, Ice1, Icmt, Icos, Id1,
Id2, Id3, Id4, Ide, Idh1, Idh2, Idh3a, Idh3b, Idh3g, Ido2, Ids, Ier2, Ier3ip1, Ier5, Iffo2, Ifi27, Ifi27l2a, Ifi47, Ifih1, Ifit1, Ifitm2, Ifitm3, Ifitm6, Ifnar1, Ifnar2,
Ifngr1, Ifngr2, Ifrd1, Ifrd2, Ift122, Ift140, Ift172, Ift22, Ift38, Ift56, Ift57, Ift80, Ift81, Ift88, Iftap, Igbp1, Igdcc4, Igf1, Igf1r, Igf2bp1, Igf2bp3, Igf2r, Igfals, Igfbp1, Igfbp2,
Igfbp3, Igfbp4, Igfbp5, Igfbp7, Ighmbp2, Igsf8, Igsf9b, Igtp, Iigp1, Iigp1c, Ik, Ikbip, Ikbkb, Ikbke, Ikbkg, Ikzf1, Ikzf3, Ikzf4, Il10ra, Il10rb, Il12rb1, Il12rb2, Il13, Il13ra1, Il15ra,
Il16, Il17ra, Il18bp, Il18r1, Il18rap, Il1rap, Il21r, Il23a, Il24, Il2ra, Il2rb, Il2rg, Il3ra, Il4ra, Il6ra, Il6st, Il7r, Ilf2, Ilf3, Ilkap, Ilrun, Immt, Imp3, Impa1, Impa2,
Impact, Impdh1, Inafm1, Inafm2, Incenp, Inf2, Ing3, Ing4, Ing5, Inhba, Inhca, Inip, Inmt, Ino80, Ino80c, Ino80d, Inpp1, Inpp4a, Inpp4b, Inpp5a, Inpp5b, Inpp5d, Inpp5e, Inpp5f, Inpp5k,
Inppl1, Insig2, Insl6, Insr, Ints1, Ints10, Ints11, Ints12, Ints13, Ints2, Ints3, Ints4, Ints5, Ints6, Ints6l, Ints7, Ints8, Ints9, Invs, Ip6k1, Ip6k2, Ip6k3, Ipcef1, Ipmk, Ipo11,
Ipo13, Ipo4, Ipo5, Ipo8, Ipo9, Ipp, Ippk, Iqcb1, Iqgap1, Iqgap2, Iqgap3, Iqsec1, Irag1, Irag2, Irak1, Irak3, Irak4, Ireb2, Irf1, Irf2, Irf2bp1, Irf2bp2, Irf2bpl, Irf3, Irf4,
Irf5, Irf6, Irf9, Irgm1, Irgm2, Irgq, Irs1, Irs2, Isca2, Isg15, Islr2, Isoc2a, Ist1, Isy1, Isyna1, Itch, Itfg1, Itga2, Itga3, Itga4, Itga5, Itga6, Itga7, Itga8, Itga9,
Itgal, Itgam, Itgav, Itgb1, Itgb1bp2, Itgb2, Itgb3, Itgb5, Itgb6, Itgb7, Itgb8, Itih1, Itih2, Itih3, Itih4, Itih5, Itk, Itm2a, Itm2b, Itm2c, Itpk1, Itpkb, Itpr1, Itpr2, Itpr3,
Itprid2, Itprip, Itpripl1, Itpripl2, Itsn1, Itsn2, Ivd, Ivns1abp, Iws1, Izumo1r, Jade1, Jade2, Jade3, Jag1, Jag2, Jagn1, Jak1, Jak2, Jak3, Jam2, Jaml, Jarid2, Jazf1, Jcad, Jkamp,
Jkampl, Jmjd1c, Jmy, Josd1, Jpt1, Jun, Junb, Jund, Jup, Kalrn, Kank1, Kank2, Kank3, Kansl1, Kansl1l, Kansl3, Kantr, Kash5, Kat14, Kat5, Kat6a, Kat6b, Kat7, Kat8, Katna1,
Katnbl1, Kbtbd11, Kbtbd12, Kbtbd2, Kbtbd3, Kbtbd4, Kbtbd6, Kbtbd7, Kcmf1, Kcna1, Kcna2, Kcna6, Kcnab2, Kcnd2, Kcnj10, Kcnj12, Kcnj2, Kcnj3, Kcnk3, Kcnk5, Kcnk6, Kcnk9, Kcnn4, Kcnq3, Kcnq5,
Kctd1, Kctd10, Kctd12, Kctd12b, Kctd15, Kctd17, Kctd20, Kctd5, Kctd7, Kctd9, Kdelr1, Kdelr2, Kdm1a, Kdm2a, Kdm2b, Kdm3a, Kdm3b, Kdm4a, Kdm4b, Kdm4c, Kdm5a, Kdm5b, Kdm5d, Kdm6a, Kdm6b,
Kdm7a, Kdr, Kdsr, Keg1, Khdc4, Khdrbs1, Khk, Khnyn, Khsrp, Kidins220, Kif11, Kif13a, Kif13b, Kif14, Kif15, Kif16b, Kif18a, Kif18b, Kif1a, Kif1b, Kif1c, Kif20a, Kif21a, Kif21b, Kif23,
Kif26b, Kif2a, Kif3b, Kif4, Kif5b, Kif5c, Kifap3, Kifbp, Kin, Kirrel1, Kit, Kiz, Klc1, Klc2, Klc4, Klf10, Klf11, Klf13, Klf15, Klf2, Klf3, Klf5, Klf6, Klf7, Klf9,
Klhdc10, Klhdc2, Klhdc3, Klhdc8a, Klhl11, Klhl15, Klhl18, Klhl2, Klhl20, Klhl21, Klhl22, Klhl23, Klhl24, Klhl26, Klhl28, Klhl3, Klhl31, Klhl34, Klhl42, Klhl5, Klhl6, Klhl9, Klkb1, Klrk1, Kmo,
Kmt2a, Kmt2b, Kmt2c, Kmt2d, Kmt2e, Kmt5a, Kmt5b, Kmt5c, Knl1, Knstrn, Kntc1, Kpna1, Kpna4, Kpna6, Kpnb1, Kptn, Krabd3, Kras, Kremen1, Kremen2, Krit1, Krr1, Krt16, Krt18, Krt222,
Krt8, Krtcap2, Ksr1, Ktn1, Ky, Kyat1, Kyat3, Kynu, L3hypdh, L3mbtl2, L3mbtl3, Lad1, Lag3, Lage3, Lama1, Lama2, Lama3, Lama5, Lamb1, Lamb2, Lamc1, Lamc2, Lamp1, Lamp2, Lamtor1,
Lamtor4, Lancl1, Lancl2, Lap3, Laptm4a, Laptm4b, Laptm5, Larp1, Larp1b, Larp4, Larp4b, Lars1, Lars2, Las1l, Lasp1, Lat2, Lats1, Lats2, Lax1, Lbh, Lbp, Lbr, Lcat, Lck, Lclat1,
Lcmt2, Lcn2, Lcor, Lcorl, Lcp1, Lcp2, Ldaf1, Ldah, Ldb3, Ldha, Ldhb, Ldhd, Ldlr, Ldlrad3, Ldlrap1, Lef1, Lemd2, Lemd3, Leng9, Leprot, Leprotl1, Letm1, Lfng, Lgals1, Lgals3,
Lgals3bp, Lgals8, Lgals9, Lgalsl, Lgmn, Lhfpl2, Lhfpl6, Lhpp, Lif, Lifr, Lig1, Lig3, Lilrb4b, Lima1, Limch1, Limd2, Lime1, Limk1, Limk2, Lims1, Lims2, Lin52, Lin54, Lin7c, Lin9,
Lipa, Lipc, Lipe, Litaf, Lix1l, Llgl1, Llgl2, Lman1, Lman2, Lman2l, Lmbr1, Lmbr1l, Lmbrd1, Lmbrd2, Lmf1, Lmf2, Lmna, Lmnb1, Lmnb2, Lmo2, Lmo4, Lmo7, Lmod2, Lmod3, Lmtk3,
Lnpep, Lnpk, Lnx2, Lonp1, Lonp2, Lonrf1, Lonrf2, Lonrf3, Loxl4, Lpar1, Lpar2, Lpar6, Lpcat1, Lpcat3, Lpgat1, Lpin1, Lpin2, Lpl, Lpp, Lpxn, Lratd2, Lrba, Lrch3, Lrch4, Lrfn5,
Lrg1, Lrif1, Lrig1, Lrig2, Lrig3, Lrmda, Lrp1, Lrp10, Lrp11, Lrp12, Lrp13, Lrp5, Lrp6, Lrpap1, Lrpprc, Lrrc1, Lrrc10, Lrrc14, Lrrc14b, Lrrc25, Lrrc3, Lrrc32, Lrrc3b, Lrrc40, Lrrc41,
Lrrc42, Lrrc47, Lrrc57, Lrrc58, Lrrc59, Lrrc8a, Lrrc8b, Lrrc8c, Lrrc8d, Lrrcc1, Lrrfip1, Lrrfip2, Lrrk1, Lrrk2, Lrwd1, Lsamp, Lsg1, Lsm11, Lsm14a, Lsm14b, Lsm2, Lsm4, Lsm8, Lsmem1, Lsr,
Lss, Lst1, Lta, Ltap1, Ltb, Ltbp3, Ltbp4, Ltn1, Luc7l, Luc7l2, Luc7l3, Lurap1, Luzp1, Luzp2, Ly6a, Ly6c1, Ly6e, Ly75, Ly86, Ly96, Lyn, Lynx1, Lypla1, Lypla2, Lyrm7,
Lysmd3, Lyst, Lyve1, Lyz1, Lzts1, Lzts3, M6pr, Mab21l2, Macir, Maco1, Macroh2a1, Mad1l1, Mad2l1, Mad2l1bp, Mad2l2, Madd, Maea, Maf, Maf1, Mafb, Mafg, Mafk, Maged1, Maged2, Magi3,
Magt1, Maip1, Mal2, Malt1, Maml1, Maml2, Man1a, Man1a2, Man2a1, Man2a2, Man2b1, Man2c1, Manea, Manf, Maoa, Maob, Map10, Map1a, Map1b, Map1lc3a, Map1lc3b, Map2, Map2k1, Map2k2, Map2k3,
Map2k4, Map2k7, Map3k1, Map3k10, Map3k11, Map3k12, Map3k14, Map3k2, Map3k20, Map3k3, Map3k4, Map3k5, Map3k7, Map4, Map4k1, Map4k2, Map4k3, Map4k4, Map7, Map9, Mapda, Mapk1, Mapk10, Mapk14, Mapk1ip1,
Mapk1ip1l, Mapk3, Mapk6, Mapk8, Mapk8ip2, Mapk8ip3, Mapk9, Mapkap1, Mapkapk2, Mapkapk3, Mapre1, Mapre2, Marchf2, Marchf6, Marchf7, Marchf8, Marchf9, Marf1, Mark1, Mark2, Mark4, Mars1, Mars2, Marveld1, Marveld2,
Maskbp3, Masp1, Masp2, Mast2, Mast4, Mastl, Mat1a, Mat2a, Mat2b, Matr3, Mau2, Mavs, Maz, Mb21d2, Mbd1, Mbd2, Mbd5, Mbd6, Mbnl1, Mbnl2, Mbnl3, Mboat1, Mboat2, Mboat7, Mbp,
Mbtd1, Mbtps1, Mbtps2, Mcam, Mcat, Mcc, Mccc1, Mccc2, Mcee, Mcf2l, Mcfd2, Mcm10, Mcm2, Mcm3, Mcm3ap, Mcm4, Mcm5, Mcm6, Mcm7, Mcm8, Mcm9, Mcmbp, Mcoln1, Mcph1, Mcpt4,
Mcrip1, Mcrip2, Mctp1, Mctp2, Mdfic, Mdga1, Mdh1, Mdh2, Mdm4, Mdn1, Me1, Me2, Me3, Meak7, Mecp2, Mecr, Med1, Med10, Med12, Med12l, Med13, Med13l, Med14, Med15, Med16,
Med17, Med19, Med20, Med21, Med23, Med24, Med25, Med26, Med27, Med28, Med31, Med6, Med7, Med8, Mef2a, Mef2c, Mef2d, Meis1, Meis2, Memo1, Men1, Mepce, Mertk, Mesd, Met,
Metap1, Metap1d, Metap2, Metrn, Metrnl, Mettl13, Mettl14, Mettl15, Mettl16, Mettl21a, Mettl25b, Mettl26, Mettl3, Mettl5, Mettl6, Mettl8, Mettl9, Mex3c, Mfap3, Mfap3l, Mff, Mfge8, Mfhas1, Mfn1, Mfn2,
Mfsd1, Mfsd11, Mfsd12, Mfsd2a, Mfsd6, Mfsd8, Mga, Mgam, Mgat1, Mgat2, Mgat4a, Mgat4b, Mgat5, Mgll, Mgmt, Mgrn1, Mgst1, Mia2, Mib1, Mical1, Mical2, Mical3, Micall1, Micos10, Micu1,
Micu2, Micu3, Mid1ip1, Mid2, Mideas, Midn, Mief1, Mief2, Mien1, Mier1, Mier2, Mier3, Mif4gd, Miga1, Miga2, Miip, Mims1, Mindy1, Mindy2, Mindy3, Minpp1, Mios, Mis18a, Mis18bp1, Mitf,
Mki67, Mkks, Mkln1, Mknk1, Mknk2, Mkrn1, Mkrn3, Mlec, Mlf1, Mlf2, Mlkl, Mllt1, Mllt10, Mllt11, Mllt3, Mllt6, Mlst8, Mlxip, Mlxipl, Mlycd, Mmaa, Mmab, Mmadhc, Mmd, Mmgt1,
Mmgt2, Mmp13, Mmp15, Mmp16, Mmp17, Mmp19, Mmrn2, Mms19, Mms22l, Mmut, Mnat1, Mnd1, Mnt, Moap1, Mob1a, Mob1b, Mob2, Mob3a, Mob3b, Mob3c, Mob4, Mocos, Mocs1, Mocs2, Mogs,
Mon1a, Mon1b, Mon2, Morc2a, Morc3, Morf4l2, Mosmo, Mospd1, Mospd3, Mov10, Mov10l1, Mpc2, Mpdu1, Mpeg1, Mphosph10, Mphosph6, Mphosph8, Mphosph9, Mpi, Mpnd, Mpp1, Mpp2, Mpp7, Mppe1, Mprip,
Mpst, Mpv17, Mpv17l, Mr1, Mreg, Mrm2, Mrm3, Mroh1, Mrpl1, Mrpl10, Mrpl12, Mrpl14, Mrpl15, Mrpl16, Mrpl17, Mrpl19, Mrpl20, Mrpl22, Mrpl24, Mrpl27, Mrpl28, Mrpl3, Mrpl32, Mrpl33, Mrpl34,
Mrpl37, Mrpl44, Mrpl45, Mrpl46, Mrpl47, Mrpl48, Mrpl49, Mrpl50, Mrpl52, Mrpl53, Mrpl55, Mrpl57, Mrpl9, Mrps10, Mrps12, Mrps14, Mrps15, Mrps16, Mrps18a, Mrps18b, Mrps18c, Mrps2, Mrps22, Mrps24, Mrps25,
Mrps30, Mrps34, Mrps35, Mrps6, Mrps7, Mrps9, Mrrf, Mrs2, Mrtfb, Ms4a4b, Ms4a6b, Ms4a6d, Ms4a7, Msantd4, Msh2, Msh3, Msh5, Msh6, Msi2, Msl1, Msl2, Msl3, Msn, Msr1, Msra,
Msrb1, Mss51, Msto1, mt-Nd5, Mt1, Mt2, Mta1, Mta2, Mtap, Mtarc1, Mtbp, Mtch1, Mtch2, Mtcl2, Mtdh, Mterf4, Mtf1, Mtf2, Mtfmt, Mtfr1, Mtfr1l, Mtg1, Mthfd1l, Mthfd2, Mthfr,
Mthfsd, Mtif3, Mtmr1, Mtmr10, Mtmr12, Mtmr2, Mtmr3, Mtmr4, Mtmr6, Mtmr9, Mtnap1, Mto1, Mtor, Mtpap, Mtpn, Mtres1, Mtrr, Mtss1, Mttp, Mtus1, Mtx1, Mtx2, Mtx3, Muc2, Mug1,
Mug2, Mul1, Mup1, Mup10, Mup11, Mup12, Mup14, Mup17, Mup18, Mup20, Mup21, Mup22, Mup4, Mup5, Mup6, Mup7, Mup8, Mvb12b, Mvd, Mvp, Mxd1, Mxd3, Mxd4, Mxi1, Myadm,
Myadml2, Myb, Mybbp1a, Mybl1, Mybpc3, Myc, Mycbp, Mycbp2, Myct1, Myd88, Myef2, Myh10, Myh11, Myh14, Myh6, Myh9, Myl12a, Myl12b, Myl4, Myl6, Mylk, Mylk3, Mynn, Myo10, Myo18a,
Myo18b, Myo1b, Myo1c, Myo1d, Myo1e, Myo1f, Myo1g, Myo5a, Myo6, Myo7a, Myo9a, Myo9b, Myocd, Myom1, Myom2, Myorg, Mypn, Myrf, Mysm1, Mzt1, Mzt2, N4bp1, N4bp2, N4bp2l1, N4bp2l2,
Naa12, Naa15, Naa16, Naa20, Naa25, Naa30, Naa35, Naa38, Naa40, Naa50, Naa60, Naa80, Nab1, Nab2, Nabp1, Naca, Nadk, Nadk2, Nadsyn1, Nae1, Naf1, Naglu, Nagpa, Nags, Naif1,
Nalf2, Nampt, Nanos1, Nap1l1, Nap1l3, Nap1l4, Napa, Napb, Naprt, Napsa, Nars2, Nasp, Nat10, Nat8f1, Nat8f2, Natd1, Nav1, Nav2, Naxd, Naxe, Nbas, Nbdy, Nbea, Nbeal1, Nbeal2,
Nbn, Nbr1, Ncam1, Ncan, Ncapd2, Ncapd3, Ncapg, Ncapg2, Ncaph, Ncaph2, Ncbp1, Ncbp3, Ncdn, Nceh1, Ncf1, Ncf4, Nck1, Nck2, Nckap1, Nckap1l, Nckap5l, Ncln, Ncoa1, Ncoa2, Ncoa3,
Ncoa5, Ncoa6, Ncoa7, Ncor1, Ncor2, Ncs1, Ncstn, Ndc80, Nde1, Ndel1, Ndfip1, Ndfip2, Ndnf, Ndrg1, Ndrg2, Ndrg3, Ndrg4, Ndst1, Ndst2, Ndufa10, Ndufa11, Ndufa3, Ndufa5, Ndufa6, Ndufa8,
Ndufa9, Ndufaf6, Ndufaf7, Ndufb11, Ndufb3, Ndufb5, Ndufb7, Ndufb9, Ndufc2, Ndufs1, Ndufs2, Ndufs3, Ndufs7, Ndufs8, Ndufv1, Ndufv2, Ndufv3, Nebl, Necap1, Necap2, Nectin1, Nectin2, Nedd1, Nedd9, Negr1,
Neil3, Nek1, Nek2, Nek4, Nek6, Nek7, Nek9, Nelfa, Nelfb, Nelfcd, Nelfe, Nell2, Nemf, Nemp1, Nemp2, Net1, Neto2, Neu1, Neu3, Neurl3, Neurl4, Neurod1, Nf1, Nf2, Nfam1,
Nfasc, Nfat5, Nfatc1, Nfatc2, Nfatc2ip, Nfatc3, Nfe2l2, Nfia, Nfib, Nfic, Nfil3, Nfkb1, Nfkb2, Nfkbia, Nfkbib, Nfkbie, Nfkbiz, Nfrkb, Nfs1, Nfu1, Nfx1, Nfxl1, Nfya, Nfyb, Nfyc,
Ngdn, Ngef, Ngfr, Ngly1, Nherf1, Nhlrc2, Nhlrc3, Nhsl2, Nhsl3, Niban2, Nicol1, Nif3l1, Nifk, Nin, Ninj1, Nipa2, Nipal1, Nipal3, Nipbl, Nipsnap2, Nisch, Nit1, Nkap, Nkapd1, Nkg7,
Nkiras1, Nkiras2, Nkrf, Nktr, Nle1, Nlk, Nln, Nlrc5, Nlrp12, Nlrp3, Nlrx1, Nmd3, Nme1, Nme6, Nme7, Nmt1, Nmt2, Nnmt, Nnt, Noazfp, Nob1, Noc2l, Noc3l, Noc4l, Noct,
Nod1, Nol11, Nol4l, Nol6, Nol8, Nolc1, Nom1, Nop10, Nop14, Nop2, Nop53, Nop58, Nop9, Nopchap1, Nos3, Nosip, Notch1, Notch2, Notch3, Nova1, Nova2, Npas2, Npat, Npc1, Npc2,
Npepps, Nphp3, Nploc4, Npr1, Npr2, Nprl2, Nptn, Nptxr, Npy2r, Nqo1, Nr0b2, Nr1d1, Nr1d2, Nr1h2, Nr1i2, Nr2c1, Nr2c2, Nr2f6, Nr3c1, Nr4a1, Nr4a2, Nr4a3, Nr6a1, Nrap, Nras,
Nrbp1, Nrcam, Nrdc, Nrde2, Nrip1, Nrm, Nrn1, Nrp2, Nrros, Nrxn1, Nrxn3, Nsd2, Nsd3, Nsf, Nsg2, Nsmaf, Nsmce1, Nsmce2, Nsmce4a, Nsmf, Nsun2, Nsun3, Nsun4, Nsun6, Nt5c3,
Nt5dc1, Nt5dc3, Nt5e, Ntaq1, Ntm, Ntn4, Ntrk3, Nuak1, Nuak2, Nub1, Nubp1, Nubpl, Nucb1, Nucb2, Nucleolin, Nudcd1, Nudcd2, Nudcd3, Nudt1, Nudt12, Nudt16l1, Nudt18, Nudt22, Nudt3, Nudt4,
Nudt5, Nudt7, Nudt8, Nuf2, Nufip1, Nufip2, Numa1, Numb, Nup107, Nup133, Nup155, Nup160, Nup188, Nup205, Nup210, Nup214, Nup37, Nup42, Nup50, Nup58, Nup62, Nup85, Nup88, Nup93, Nup98,
Nus1, Nusap1, Nvl, Nxf1, Nxpe3, Nxt1, Nxt2, Nyap1, Nyap2, Nynrin, Oas3, Oasl2, Oat, Obi1, Obscn, Obsl1, Ociad1, Ociad2, Ocln, Ocrl, Odc1, Oga, Ogdh, Ogdhl, Ogfod1,
Ogfod2, Ogfod3, Ogfr, Ogfrl1, Ogt, Oip5, Oit3, Olfm1, Olfml3, Oma1, Omg, Onecut1, Onecut2, Opa1, Opcml, Ophn1, Oplah, Opn3, Or5b108, Orai1, Orc1, Orc3, Orc4, Orc5, Orc6,
Orm2, Ormdl2, Ormdl3, Os9, Osbp, Osbpl10, Osbpl11, Osbpl1a, Osbpl3, Osbpl5, Osbpl6, Osbpl7, Osbpl8, Osbpl9, Osgep, Osgin1, Osgin2, Osm, Osmr, Ostf1, Ostm1, Otc, Otub1, Otub2, Otud1,
Otud4, Otud5, Otud6b, Otud7b, Otulinl, Oxa1l, Oxct1, Oxld1, Oxnad1, Oxr1, Oxsm, Oxsr1, P2rx7, P2ry1, P2ry10, P2ry10b, P2ry12, P2ry6, P3h1, P4ha1, P4ha2, P4hb, Pa2g4, Pabir2, Pabpc1,
Pabpn1, Pacs2, Pacsin2, Pacsin3, Paf1, Pafah1b1, Pafah1b2, Pag1, Pah, Paics, Paip1, Paip2, Paip2b, Pak2, Pak6, Pakap, Palb2, Pald1, Palld, Palmd, Pals1, Pam, Pan2, Pan3, Pank1,
Pank3, Pank4, Panx1, Papola, Papolg, Papss1, Papss2, Paqr4, Paqr7, Paqr9, Pard3, Pard6b, Parg, Parm1, Parp1, Parp14, Parp16, Parp2, Parp3, Parp4, Parp8, Parp9, Parpbp, Parva, Parvb,
Pask, Patj, Patl1, Patz1, Paxbp1, Paxip1, Pbk, Pbrm1, Pbx1, Pbx3, Pbxip1, Pcbd1, Pcbd2, Pcbp1, Pcbp2, Pcbp4, Pcca, Pccb, Pcdh1, Pcdh10, Pcdh17, Pcdh7, Pcdh9, Pcdhac2, Pcdhb3,
Pcdhga1, Pcdhga10, Pcdhga11, Pcdhga12, Pcdhga2, Pcdhga3, Pcdhga4, Pcdhga5, Pcdhga6, Pcdhga7, Pcdhga8, Pcdhga9, Pcdhgb1, Pcdhgb2, Pcdhgb4, Pcdhgb5, Pcdhgb6, Pcdhgb7, Pcdhgb8, Pcdhgc3, Pcdhgc4, Pcdhgc5, Pced1b, Pcf11, Pcgf3,
Pcgf5, Pcgf6, Pcid2, Pcif1, Pck1, Pck2, Pclaf, Pclo, Pcm1, Pcmt1, Pcmtd2, Pcnt, Pcnx1, Pcnx3, Pcnx4, Pcp4l1, Pcsk1n, Pcsk6, Pcsk7, Pcsk9, Pcx, Pcyox1, Pcyox1l, Pcyt1a, Pcyt2,
Pdcd1, Pdcd10, Pdcd11, Pdcd2l, Pdcd4, Pdcd6, Pdcd6ip, Pdcd7, Pdcl, Pdcl3, Pde10a, Pde12, Pde1b, Pde1c, Pde3a, Pde3b, Pde4b, Pde4c, Pde4d, Pde4dip, Pde5a, Pde7a, Pde7b, Pdgfa, Pdgfb,
Pdha1, Pdhb, Pdhx, Pdia3, Pdia5, Pdia6, Pdik1l, Pdilt, Pdk1, Pdk2, Pdk4, Pdlim1, Pdlim2, Pdlim5, Pdp1, Pdp2, Pdpk1, Pdpr, Pds5a, Pds5b, Pdss2, Pdxdc1, Pdxk, Pdzd11, Pdzk1,
Pdzrn3, Pea15a, Peak1, Pecam1, Pecr, Peds1, Pef1, Peg10, Peg3, Peli1, Pelp1, Pemt, Penk, Pepd, Per1, Per2, Per3, Perp, Pex1, Pex11a, Pex13, Pex14, Pex16, Pex2, Pex26,
Pex3, Pex5, Pex5l, Pex6, Pex7, Pfdn2, Pfdn5, Pfkfb1, Pfkfb2, Pfkfb3, Pfkfb4, Pfkl, Pfkm, Pfkp, Pfn2, Pgam1, Pgap1, Pgap2, Pgap3, Pgap4, Pgap6, Pgcka1, Pgd, Pggt1b, Pgk1,
Pgls, Pglyrp1, Pglyrp2, Pgm1, Pgm2, Pgm2l1, Pgm3, Pgm5, Pgp, Pgpep1, Pgrmc1, Pgrmc2, Pgs1, Phactr1, Phactr4, Phaf1, Phax, Phb2, Phc2, Phc3, Phf10, Phf11b, Phf11c, Phf12, Phf13,
Phf19, Phf2, Phf20, Phf20l1, Phf23, Phf24, Phf3, Phf5a, Phf6, Phf8, Phip, Phka1, Phka2, Phkb, Phkg2, Phlda1, Phlda3, Phldb1, Phlpp1, Phlpp2, Phospho1, Phrf1, Phtf1, Phtf2, Phyhd1,
Pi4k2a, Pi4k2b, Pi4ka, Pi4kb, Pianp, Pias1, Pias2, Pias3, Pias4, Picalm, Pick1, Pid1, Piezo1, Piga, Pigb, Pigc, Pigm, Pign, Pigo, Pigq, Pigr, Pigs, Pigt, Pigx, Pigz,
Pik3ap1, Pik3c2a, Pik3c3, Pik3ca, Pik3cb, Pik3cd, Pik3cg, Pik3ip1, Pik3r1, Pik3r3, Pik3r4, Pik3r5, Pikfyve, Pim2, Pim3, Pimreg, Pin1, Pink1, Pip4k2b, Pip4k2c, Pip4p1, Pip4p2, Pip5k1a, Pip5k1b, Pip5k1c,
Pirb, Pirt, Pisd, Pitpna, Pitpnb, Pitpnc1, Pitpnm1, Pitpnm2, Pitrm1, Piwil2, Pja2, Pkd1, Pkdcc, Pkm, Pkmyt1, Pkn1, Pkn2, Pkn3, Pknox1, Pknox2, Pkp2, Pkp4, Pla2g12a, Pla2g15, Pla2g6,
Pla2g7, Plaa, Plaat3, Plac8, Plag1, Plagl1, Plagl2, Plau, Plaur, Plbd2, Plcb1, Plcb2, Plcb3, Plcb4, Plcd1, Plce1, Plcg1, Plcg2, Plcl1, Plcl2, Plcxd1, Plcxd2, Pld3, Plec, Plek,
Plekha1, Plekha2, Plekha5, Plekha6, Plekha7, Plekha8, Plekhb2, Plekhd1, Plekhf1, Plekhf2, Plekhg3, Plekhg5, Plekhh1, Plekhm1, Plekhm3, Plekhn1, Plekho2, Plg, Plin2, Plin3, Plin5, Plk1, Plk2, Plk3, Plk4,
Pln, Plod1, Plp1, Plpbp, Plpp1, Plpp2, Plpp3, Plpp5, Plpp6, Plppr4, Plrg1, Plscr1, Plscr2, Pltp, Plvap, Plxdc2, Plxna1, Plxna2, Plxna4, Plxnb1, Plxnb2, Plxnc1, Plxnd1, Pm20d1, Pmepa1,
Pmf1, Pml, Pmm2, Pmp22, Pmpca, Pmpcb, Pms2, Pmvk, Pnisr, Pnkd, Pnkp, Pnn, Pno1, Pnp, Pnp2, Pnpla2, Pnpla6, Pnpla8, Pnpt1, Pnrc1, Pnrc2, Poc1a, Podxl, Pofut1, Pofut4,
Poglut1, Pogz, Pola1, Polb, Pold1, Pold2, Pold3, Pold4, Poldip2, Poldip3, Pole, Polg, Polh, Polk, Poll, Polm, Polq, Polr1a, Polr1c, Polr1e, Polr2a, Polr2b, Polr2e, Polr2f, Polr2g,
Polr2h, Polr2j, Polr2l, Polr2m, Polr3a, Polr3b, Polr3d, Polr3e, Polr3f, Polr3g, Polr3k, Polrmt, Pom121, Pomk, Pomp, Pomt2, Pon1, Pon2, Pop1, Pop5, Pop7, Popdc2, Por, Pot1a, Pou2f1,
Pou2f2, Ppa1, Ppa2, Ppara, Ppard, Pparg, Ppargc1a, Ppargc1b, Ppfia1, Ppfibp1, Pphln1, Ppib, Ppic, Ppie, Ppif, Ppig, Ppil1, Ppil2, Ppil3, Ppil4, Ppip5k1, Ppip5k2, Ppl, Ppm1a, Ppm1b,
Ppm1d, Ppm1e, Ppm1f, Ppm1g, Ppm1h, Ppm1k, Ppm1m, Ppme1, Ppox, Ppp1ca, Ppp1cb, Ppp1r10, Ppp1r11, Ppp1r12a, Ppp1r12b, Ppp1r12c, Ppp1r13b, Ppp1r14c, Ppp1r15b, Ppp1r16b, Ppp1r21, Ppp1r37, Ppp1r3a, Ppp1r7, Ppp1r9a,
Ppp1r9b, Ppp2ca, Ppp2cb, Ppp2r1a, Ppp2r1b, Ppp2r2a, Ppp2r2d, Ppp2r3a, Ppp2r3c, Ppp2r5c, Ppp2r5d, Ppp2r5e, Ppp3cb, Ppp3cc, Ppp3r1, Ppp4r1, Ppp4r2, Ppp4r3a, Ppp4r3b, Ppp5c, Ppp6c, Ppp6r1, Ppp6r3, Pprc1, Ppt1,
Ppt2, Pptc7, Ppwd1, Pqbp1, Prc1, Prcc, Prcp, Prdm1, Prdm11, Prdm15, Prdm2, Prdm4, Prdm5, Prdx1, Prdx2, Prdx3, Prdx4, Prdx5, Prdx6, Preb, Prelid2, Prelid3b, Prelp, Prep, Prepl,
Prex1, Prf1, Prg4, Prickle2, Prickle3, Prim2, Prkaa1, Prkaa2, Prkab2, Prkaca, Prkacb, Prkag1, Prkag2, Prkar1a, Prkar2a, Prkca, Prkcb, Prkcd, Prkce, Prkch, Prkci, Prkcq, Prkcsh, Prkd2, Prkd3,
Prkdc, Prkx, Prlr, Prmt1, Prmt2ip, Prmt5, Prmt6, Prmt7, Prmt9, Prnp, Proc, Prodh, Prodh2, Prorsd1, Pros1, Proser1, Proser2, Prox1, Proz, Prpf18, Prpf19, Prpf3, Prpf31, Prpf38a, Prpf38b,
Prpf39, Prpf4, Prpf40a, Prpf4b, Prpf8, Prps1, Prps1l3, Prps2, Prpsap1, Prr11, Prr12, Prr13, Prr14l, Prr33, Prrc1, Prrc2a, Prrc2b, Prrc2c, Prrg1, Prrt4, Prss36, Prss8, Prune1, Prune2, Psap,
Psat1, Psd3, Psd4, Psen1, Psen2, Pskh1, Psma1, Psma3, Psma4, Psma5, Psma6, Psma7, Psmb1, Psmb10, Psmb2, Psmb4, Psmb5, Psmb6, Psmb7, Psmb8, Psmb9, Psmc1, Psmc2, Psmc3, Psmc4,
Psmd1, Psmd10, Psmd11, Psmd12, Psmd13, Psmd14, Psmd2, Psmd3, Psmd5, Psmd6, Psmd7, Psme3, Psme4, Psmg1, Psmg2, Pspc1, Psph, Psrc1, Pstk, Ptafr, Ptar1, Ptbp1, Ptbp2, Ptbp3, Ptcd1,
Ptcd2, Ptcd3, Ptch1, Ptdss1, Pten, Pter, Ptgds, Ptger2, Ptger4, Ptges2, Ptges3, Ptgfrn, Ptgir, Ptgr2, Ptgr3, Ptgs1, Ptgs2, Ptk2, Ptk2b, Ptov1, Ptp4a1, Ptp4a2, Ptp4a3, Ptpa, Ptpn1,
Ptpn11, Ptpn12, Ptpn2, Ptpn21, Ptpn22, Ptpn23, Ptpn3, Ptpn4, Ptpn5, Ptpn6, Ptpra, Ptprb, Ptprc, Ptprcap, Ptprd, Ptpre, Ptprf, Ptprj, Ptprk, Ptprm, Ptpro, Ptprr, Ptprs, Ptprz1, Ptrh2,
Pts, Pttg1ip, Puf60, Pum1, Pum2, Pum3, Pura, Purb, Purg, Pus1, Pus10, Pus3, Pvr, Pwwp2a, Pwwp2b, Pxdc1, Pxdn, Pxk, Pxmp2, Pxmp4, Pxylp1, Pycard, Pycr3, Pygb, Pygl,
Pygm, Pygo2, Pym1, Pyroxd1, Pyurf, Pzp2, Qars1, Qki, Qng1, Qpctl, Qrich1, Qrsl1, Qser1, Qsox1, Qtman, R3hcc1, R3hcc1l, R3hdm1, R3hdm2, Rab10, Rab11a, Rab11b, Rab11fip1, Rab11fip2, Rab11fip3,
Rab11fip5, Rab12, Rab14, Rab17, Rab18, Rab1a, Rab1b, Rab21, Rab22a, Rab23, Rab27a, Rab28, Rab29, Rab2a, Rab2b, Rab30, Rab33b, Rab35, Rab39a, Rab3a, Rab3c, Rab3d, Rab3gap1, Rab3gap2, Rab3ip,
Rab40b, Rab40c, Rab43, Rab4a, Rab4b, Rab5a, Rab5c, Rab5if, Rab6a, Rab6b, Rab7, Rab7b, Rab8a, Rab8b, Rab9, Rab9b, Rabac1, Rabep1, Rabgap1, Rabgap1l, Rabggta, Rabggtb, Rabl3, Rac1, Rac2

microRNA: mmu-miR-15a-5p
